Organism: Sus scrofa
Source: Gene Ontology annotations
Aspect: biological process
Evidence codes: IEA electronic annotation

Genes annotated directly (1):
- UPF1 (UPF1 RNA helicase and ATPase): involved in, IEA

Further genes annotated to more specific terms (71):
- AGO2 (argonaute RISC catalytic component 2)
- ALKBH5 (alkB homolog 5, RNA demethylase)
- CDC73 (cell division cycle 73)
- CNOT1 (CCR4-NOT transcription complex subunit 1)
- CNOT3 (CCR4-NOT transcription complex subunit 3)
- CNOT6 (CCR4-NOT transcription complex subunit 6)
- CNOT9 (CCR4-NOT transcription complex subunit 9)
- CPEB3 (cytoplasmic polyadenylation element binding protein 3)
- DCP1A (decapping mRNA 1A)
- DCP1B (decapping mRNA 1B)
- DCP2 (decapping mRNA 2)
- DCPS (decapping enzyme, scavenger)
- DIS3L2 (DIS3 like 3'-5' exoribonuclease 2)
- DND1 (DND microRNA-mediated repression inhibitor 1)
- EIF4ENIF1 (eukaryotic translation initiation factor 4E nuclear import factor 1)
- FTO (FTO alpha-ketoglutarate dependent dioxygenase)
- FXR1 (FMR1 autosomal homolog 1)
- GIGYF2 (GRB10 interacting GYF protein 2)
- GTSF1 (gametocyte specific factor 1)
- HELZ (helicase with zinc finger)
- KHNYN (KH and NYN domain containing)
- KLHL17 (kelch like family member 17)
- LSM1 (LSM1 homolog, mRNA degradation associated)
- METTL14 (methyltransferase 14, N6-adenosine-methyltransferase non-catalytic subunit)
- METTL16 (methyltransferase 16, RNA N6-adenosine)
- NANOS1 (nanos C2HC-type zinc finger 1)
- NANOS2 (nanos C2HC-type zinc finger 2)
- NCBP1 (nuclear cap binding protein subunit 1)
- NCBP2 (nuclear cap binding protein subunit 2)
- NOCT (nocturnin)
- NUP98 (nucleoporin 98 and 96 precursor)
- NYNRIN (NYN domain and retroviral integrase containing)
- PABPN1L (PABPN1 like, cytoplasmic)
- PAN2 (poly(A) specific ribonuclease subunit PAN2)
- PAN3 (poly(A) specific ribonuclease subunit PAN3)
- PARN (poly(A)-specific ribonuclease)
- PATL1 (PAT1 homolog 1, processing body mRNA decay factor)
- PDE12 (phosphodiesterase 12)
- PIWIL1 (piwi like RNA-mediated gene silencing 1)
- PIWIL2 (piwi like RNA-mediated gene silencing 2)
- PNLDC1 (PARN like ribonuclease domain containing exonuclease 1)
- PNPT1 (polyribonucleotide nucleotidyltransferase 1)
- PRDX6 (peroxiredoxin 6)
- PUM1 (pumilio RNA binding family member 1)
- QKI (QKI, KH domain containing RNA binding)
- RC3H1 (ring finger and CCCH-type domains 1)
- RC3H2 (ring finger and CCCH-type domains 2)
- RIDA (reactive intermediate imine deaminase A homolog)
- RPS6KB1 (ribosomal protein S6 kinase B1)
- SAMD4B (sterile alpha motif domain containing 4B)
- SNW1 (SNW domain containing 1)
- SPG11 (SPG11 vesicle trafficking associated, spatacsin)
- TARDBP (TAR DNA binding protein)
- THRAP3 (thyroid hormone receptor associated protein 3)
- TNRC6A (trinucleotide repeat containing adaptor 6A)
- TNRC6B (trinucleotide repeat containing adaptor 6B)
- TNRC6C (trinucleotide repeat containing adaptor 6C)
- TRIM71 (tripartite motif containing 71)
- TTC5 (tetratricopeptide repeat domain 5)
- TUT1 (terminal uridylyl transferase 1, U6 snRNA-specific)
- TUT4 (terminal uridylyl transferase 4)
- YTHDF1 (YTH N6-methyladenosine RNA binding protein F1)
- YTHDF2 (YTH N6-methyladenosine RNA binding protein F2)
- YTHDF3 (YTH N6-methyladenosine RNA binding protein F3)
- ZC3H12B (zinc finger CCCH-type containing 12B)
- ZC3H12C (zinc finger CCCH-type containing 12C)
- ZC3H12D (zinc finger CCCH-type containing 12D)
- ZC3HAV1 (zinc finger CCCH-type containing, antiviral 1)
- ZFP36 (ZFP36 ring finger protein)
- ZFP36L1 (ZFP36 ring finger protein like 1)
- ZFP36L2 (ZFP36 ring finger protein like 2)

GO term: positive regulation of mRNA metabolic process
Any process that activates or increases the frequency, rate or extent of mRNA metabolic process.
Identifier: GO:1903313
Synonyms: positive regulation of mRNA metabolism; up regulation of mRNA metabolic process; up regulation of mRNA metabolism; up-regulation of mRNA metabolic process; up-regulation of mRNA metabolism; upregulation of mRNA metabolic process
Parent terms: is a positive regulation of RNA metabolic process; is a regulation of mRNA metabolic process
Regulates: positively regulates mRNA metabolic process
Child terms with annotated genes: positive regulation of mRNA processing (8); positive regulation of mRNA catabolic process (64)
